Organism: Homo sapiens
Source: GenCC gene-disease validity submissions

Genes (1):
- NAA10 (N-alpha-acetyltransferase 10, NatA catalytic subunit): limited (x-linked, Ambry Genetics); limited (unknown, Labcorp Genetics (formerly Invitae)) PMID:24431331 PMID:25376646; moderate (x-linked, G2P) PMID:24431331 PMID:30842225

Disease: microphthalmia, syndromic 1
Identifier: MONDO:0010671
